microRNA set: Pneumonia
Species: Mus musculus
Database: miEAA, miRWalk Diseases mature

microRNAs (2):
mmu-miR-135b-5p, mmu-miR-127-3p
